# hindgut development

Organism: Mus musculus
Source: Gene Ontology annotations
Aspect: biological process
Evidence codes: IMP mutant phenotype

The process whose specific outcome is the progression of the hindgut over time, from its formation to the mature structure. The hindgut is part of the alimentary canal that lies posterior to the midgut.

Genes annotated directly (2):
- Filip1l (filamin A interacting protein 1-like): acts upstream of or within, IMP PMID:26655467
- Ift172 (intraflagellar transport 172): acts upstream of or within, IMP (occurs in rectum epithelium) PMID:21653639

Further genes annotated to more specific terms (9):
Dact1, Gli2, Gli3, Hoxa13, Hoxd13, Shh, Tcf7, Tcf7l2, Wnt5a

Identifier: GO:0061525
Parent terms: is a digestive tract development
Child terms with annotated genes: hindgut morphogenesis (9)
